# GGCCAAA

Organism: Homo sapiens
Source: miEAA, miRBase Seed family mature

microRNAs (1):
- hsa-miR-3926
